Organism: Homo sapiens
Source: Gene Ontology annotations
Aspect: molecular function
Evidence codes: EXP inferred from experiment; IBA biological aspect of ancestor; IDA direct assay; IEA electronic annotation; IMP mutant phenotype; ISS sequence or structural similarity; NAS non-traceable author statement; TAS traceable author statement

Genes annotated directly (5):
- PPM1A: enables, IDA PMID:11559703
- PPM1F: enables, IDA PMID:11559703; IDA (has input CAMK2G) PMID:15140879
- PPP3CA: enables, IDA PMID:18815128; IDA PMID:19154138; IDA PMID:23468591; TAS PMID:2556704; 4 more
- PPP3CB: enables, IDA PMID:19154138; TAS PMID:2556704; IDA (has input TFEB; part of positive regulation of lysosome organization) PMID:25720963; IDA PMID:26794871; 4 more
- PPP3CC: enables, IDA PMID:19154138; IEA; IBA

Complexes and other annotated entities (11):
- Calcineurin-Calmodulin complex, alpha-R2 variant: enables, ISS
- Calcineurin-Calmodulin complex, beta-R1 variant: enables, EXP PMID:26794871
- Calcineurin-Calmodulin complex, beta-R2 variant: enables, ISS
- Calcineurin-Calmodulin complex, gamma-R1 variant: enables, ISS
- Calcineurin-Calmodulin complex, gamma-R2 variant: enables, ISS
- Calcineurin-Calmodulin-AKAP5 complex, alpha-R1 variant: enables, NAS PMID:17640527
- Calcineurin-Calmodulin-AKAP5 complex, alpha-R2 variant: enables, NAS PMID:17640527
- Calcineurin-Calmodulin-AKAP5 complex, beta-R1 variant: enables, NAS PMID:17640527
- Calcineurin-Calmodulin-AKAP5 complex, beta-R2 variant: enables, NAS PMID:17640527
- Calcineurin-Calmodulin-AKAP5 complex, gamma-R1 variant: enables, NAS PMID:17640527
- Calcineurin-Calmodulin-AKAP5 complex, gamma-R2 variant: enables, NAS PMID:17640527

GO term: calmodulin-dependent protein phosphatase activity
Catalysis of the reaction: protein serine/threonine phosphate + H2O = protein serine/threonine + phosphate, dependent on the presence of calcium-bound calmodulin.
Identifier: GO:0033192
Synonyms: calcium- and calmodulin-dependent protein phosphatase activity; calcium/calmodulin-dependent protein phosphatase activity
Parent terms: is a calcium-dependent protein serine/threonine phosphatase activity
